Organism: Mus musculus
Source: Alliance of Genome Resources curated wild-type expression
Aspect: anatomical structure

Genes expressed here (214):
- Trps1: (TS23, RNA in situ) PMID:21267068
- Gas2: (TS21, immunohistochemistry) PMID:10049561
- Mstn: (TS22, RNA in situ) PMID:9139826
- Ecm1: (TS25, immunohistochemistry) PMID:11165938
- Ryr1: (TS23, RNA in situ) PMID:21267068
- Fap: (TS23, RNA in situ) PMID:21267068
- Osr2: (TS20, RNA in situ) PMID:16554187
- Npnt: (TS23, RNA in situ) PMID:21267068
- Ptch1: (TS23, RNA in situ) PMID:21267068
- Pdlim5: (TS23, RNA in situ) PMID:21267068
- Zfp462: (TS23, RNA in situ) PMID:21267068
- Prlr: (TS23, RNA in situ) PMID:21267068
- Efnb2: (TS23, RNA in situ) PMID:21267068
- Lypd1: (TS23, RNA in situ) PMID:21267068
- Prrx1: (TS24, immunohistochemistry) PMID:11747080; (TS22, immunohistochemistry) PMID:11748565
- Bnip3: (TS23, RNA in situ) PMID:21267068
- Des (desmin): (TS23, RNA in situ) PMID:21267068
- Plod1: (TS23, RNA in situ) PMID:21267068
- Mospd1 (motile sperm domain containing 1): (TS23, RNA in situ) PMID:21267068
- Gpc4 (glypican 4): (TS23, RNA in situ) PMID:21267068
- Ssbp2: (TS23, RNA in situ) PMID:21267068
- Snap91: (TS23, RNA in situ) PMID:21267068
- Ssc5d: (TS23, RNA in situ) PMID:21267068
- Mir470: (TS23, RNA in situ) PMID:21267068
- Hsd17b7: (TS20, RNA in situ) PMID:12829805
- Epha3: (TS23, RNA in situ) PMID:21267068
- Aqp1: (TS23, RNA in situ) PMID:21267068
- Lnpk: (TS23, RNA in situ) PMID:21267068
- Lmx1b: (TS21, immunohistochemistry) PMID:35552394
- Bambi: (TS23, RNA in situ) PMID:21267068
- Sox8: (TS23, RNA in situ) PMID:21267068
- Cdh2: (TS23, RNA in situ) PMID:21267068
- Tns3: (TS23, RNA in situ) PMID:21267068
- Postn: (TS23, RNA in situ) PMID:12799472
- Tagln: (TS23, RNA in situ) PMID:21267068
- Epha7: (TS23, RNA in situ) PMID:21267068
- Arpp21: (TS23, RNA in situ) PMID:21267068
- Myot: (TS23, RNA in situ) PMID:21267068
- Tox: (TS23, RNA in situ) PMID:21267068
- Mecom: (TS22, RNA in situ) PMID:1893871
- Sox9: (TS22, immunohistochemistry) PMID:23860260; (TS20, immunohistochemistry) PMID:23860260
- Kera: (TS23, RNA in situ) PMID:21267068
- Angptl1: (TS23, RNA in situ) PMID:21267068
- Pdlim4: (TS23, RNA in situ) PMID:21267068
- Acp5 (acid phosphatase 5, tartrate resistant): (TS26, immunohistochemistry) PMID:10853965
- Pclaf: (TS21, RNA in situ) PMID:16815099
- Rasl11b (RAS-like, family 11, member B): (TS23, RNA in situ) PMID:21267068
- Rgs7: (TS23, RNA in situ) PMID:21267068
- Epb41l1: (TS23, RNA in situ) PMID:21267068
- Ccn2: (TS23, RNA in situ) PMID:21267068
- Slc35e3: (TS23, RNA in situ) PMID:21267068
- Tbx3: (TS20, RNA in situ) PMID:23633963; (TS20, RNA in situ) PMID:8798150; 1 more
- Hs3st1: (TS23, RNA in situ) PMID:21267068
- Sall1 (spalt like transcription factor 1): (TS20, RNA in situ) PMID:11404093
- Boc: (TS20, knock-in reporter) PMID:36265686
- Eif2s3x: (TS23, RNA in situ) PMID:21267068
- Egfr: (TS23, RNA in situ) PMID:21267068
- Tppp3: (TS23, RNA in situ) PMID:21267068
- Mef2c: (TS23, RNA in situ) PMID:21267068
- Col27a1 (collagen, type XXVII, alpha 1): (TS23, RNA in situ) PMID:21267068
- Fat3: (TS23, RNA in situ) PMID:21267068
- Enpp2 (ectonucleotide pyrophosphatase/phosphodiesterase 2): (TS23, RNA in situ) PMID:21267068
- Fat1: (TS23, RNA in situ) PMID:21267068
- Vat1l (vesicle amine transport protein 1 like): (TS23, RNA in situ) PMID:21267068
- Osr1: (TS23, RNA in situ) PMID:21267068
- Grin2a (glutamate receptor, ionotropic, NMDA2A (epsilon 1)): (TS23, RNA in situ) PMID:21267068
- Foxc2 (forkhead box C2): (TS23, RNA in situ) PMID:21267068
- Robo2: (TS21, RNA in situ) PMID:11472852; (TS22, RNA in situ) PMID:11472852; 1 more
- Pamr1: (TS23, RNA in situ) PMID:21267068
- Prrx2: (TS22, immunohistochemistry) PMID:11748565
- Rtn4: (TS23, RNA in situ) PMID:21267068
- BC061237: (TS23, RNA in situ) PMID:21267068
- Olfml2b: (TS23, RNA in situ) PMID:21267068
- Paral1: (TS23, RNA in situ) PMID:21267068
- Mir350: (TS23, RNA in situ) PMID:21267068
- Hoxd10: (TS22, RNA in situ) PMID:2574828
- Acsl4: (TS23, RNA in situ) PMID:21267068
- Vstm2a: (TS23, RNA in situ) PMID:21267068
- Jph4: (TS23, RNA in situ) PMID:21267068
- Tnmd: (TS23, RNA in situ) PMID:21267068
- Msx1: (TS20, RNA in situ) PMID:2565810
- Eya4: (TS20, RNA in situ) PMID:9887327
- Gdf10: (TS23, RNA in situ) PMID:21267068
- Pgam2: (TS23, RNA in situ) PMID:21267068
- Hes6: (TS23, RNA in situ) PMID:21267068
- Fbln5: (TS23, RNA in situ) PMID:21267068
- Hmgb1: (TS20, immunohistochemistry) PMID:23860260; (TS22, immunohistochemistry) PMID:23860260
- Ptchd4: (TS23, RNA in situ) PMID:21267068
- Foxp1: (TS23, RNA in situ) PMID:21267068
- Hs3st3a1: (TS23, RNA in situ) PMID:21267068
- Ephb1: (TS23, RNA in situ) PMID:21267068
- Megf6: (TS23, RNA in situ) PMID:21267068
- Iffo1: (TS23, RNA in situ) PMID:21267068
- Matn3: (TS23, RNA in situ) PMID:21267068
- Ephb2: (TS23, RNA in situ) PMID:21267068
- Matn1: (TS22, immunohistochemistry) PMID:23860260
- Mcu: (TS23, RNA in situ) PMID:21267068
- Htra1: (TS23, RNA in situ) PMID:21267068
- Ano5: (TS22, RNA in situ) PMID:17418107
- Gli3: (TS23, RNA in situ) PMID:21267068
- Fgf9: (TS22, RNA in situ) PMID:10474167
- Grem1: (TS20, RNA in situ) PMID:23633963
- Rbp1 (retinol binding protein 1, cellular): (TS21, RNA in situ) PMID:1966045
- Pcolce2: (TS23, RNA in situ) PMID:21267068
- Tbx2: (TS21, RNA in situ) PMID:8798150; (TS20, RNA in situ) PMID:23633963; 1 more
- Mirg: (TS23, RNA in situ) PMID:21267068
- Dync1i2: (TS21, RNA in situ) PMID:10049579; (TS20, RNA in situ) PMID:10049579
- Wrnip1: (TS23, RNA in situ) PMID:21267068
- Aldh1a3: (TS23, RNA in situ) PMID:21267068
- Twist2: (TS23, RNA in situ) PMID:21267068
- Igf2bp1: (TS23, RNA in situ) PMID:21267068
- Pax9: (TS23, RNA in situ) PMID:21267068
- Ext1: (TS23, RNA in situ) PMID:21267068
- Mir671: (TS23, RNA in situ) PMID:21267068
- Cd34: (TS23, RNA in situ) PMID:21267068
- P4ha3: (TS23, RNA in situ) PMID:21267068
- Sema3d: (TS23, RNA in situ) PMID:21267068
- Itih5: (TS23, RNA in situ) PMID:21267068
- Ppp1r3b (protein phosphatase 1, regulatory subunit 3B): (TS23, RNA in situ) PMID:21267068
- Gja5: (TS23, RNA in situ) PMID:21267068
- Bmp3: (TS23, RNA in situ) PMID:21267068
- Nrn1: (TS23, RNA in situ) PMID:21267068
- Foxd2: (TS23, RNA in situ) PMID:21267068
- Hoxc9: (TS21, RNA in situ) PMID:7848872
- Esx1: (TS23, RNA in situ) PMID:21267068
- Myod1: (TS20, RNA in situ) PMID:15804569; (TS23, RNA in situ) PMID:21267068; 1 more
- Meox2: (TS23, RNA in situ) PMID:21267068
- Sdc2: (TS25, immunohistochemistry) PMID:8187643
- Uchl1: (TS23, RNA in situ) PMID:21267068
- Serpine2: (TS23, RNA in situ) PMID:21267068
- Atp1a1: (TS24, RNA in situ) PMID:8203495
- Crebzf: (TS23, RNA in situ) PMID:21267068
- Mmp17: (TS20, knock-in reporter) PMID:28926609
- Ogn: (TS23, RNA in situ) PMID:21267068
- Efnb1: (TS23, RNA in situ) PMID:21267068
- Hoxd12: (TS20, RNA in situ) PMID:7635045; (TS22, RNA in situ) PMID:2574828
- Klf2: (TS23, RNA in situ) PMID:21267068
- Spats2l: (TS23, RNA in situ) PMID:21267068
- Hspa4l: (TS23, RNA in situ) PMID:21267068
- Smagp: (TS23, RNA in situ) PMID:21267068
- Plod2: (TS23, RNA in situ) PMID:21267068
- Bin1: (TS23, RNA in situ) PMID:21267068
- Zfp503: (TS20, RNA in situ) PMID:18351672
- Cbln2: (TS23, RNA in situ) PMID:21267068
- Nefl: (TS23, RNA in situ) PMID:21267068
- Tgfb1: (TS23, immunohistochemistry) PMID:2465297; (TS23, immunohistochemistry) PMID:3320058
- Myl6b: (TS23, RNA in situ) PMID:21267068
- Hoxa13: (TS23, RNA in situ) PMID:21267068
- Gas1: (TS20, knock-in reporter) PMID:36265686
- Six1: (TS20, RNA in situ) PMID:15804569; (TS21, RNA in situ) PMID:15804569
- Hmgcr: (TS20, RNA in situ) PMID:12829805
- Sned1: (TS23, RNA in situ) PMID:21267068
- Tcp11l2 (t-complex 11 (mouse) like 2): (TS23, RNA in situ) PMID:21267068
- Pitx2: (TS23, RNA in situ) PMID:21267068
- Tmem26: (TS22, RNA in situ) PMID:21980401; (TS21, RNA in situ) PMID:21980401
- Pax7: (TS23, RNA in situ) PMID:21267068
- Fzd4: (TS23, RNA in situ) PMID:21267068
- Slc38a7: (TS23, RNA in situ) PMID:21267068
- Cldn11: (TS23, RNA in situ) PMID:21267068
- Dusp1: (TS23, RNA in situ) PMID:21267068
- Mybph: (TS23, RNA in situ) PMID:21267068
- Pip4k2a: (TS23, RNA in situ) PMID:21267068
- Arf4: (TS23, RNA in situ) PMID:21267068
- Hoxa10: (TS23, RNA in situ) PMID:21267068
- Fkbp9: (TS23, RNA in situ) PMID:21267068
- Eln: (TS23, RNA in situ) PMID:21267068
- Ccz1: (TS23, RNA in situ) PMID:21267068
- Iqgap2 (IQ motif containing GTPase activating protein 2): (TS23, RNA in situ) PMID:21267068
- Pole2: (TS23, RNA in situ) PMID:21267068
- Nes: (TS23, RNA in situ) PMID:21267068
- Dner: (TS23, RNA in situ) PMID:21267068
- Fgfrl1: (TS23, RNA in situ) PMID:21267068
- Rgs16: (TS23, RNA in situ) PMID:21267068
- Ptgis: (TS23, RNA in situ) PMID:21267068
- Dkk3: (TS23, RNA in situ) PMID:21267068
- Loxl3: (TS23, RNA in situ) PMID:21267068
- Chst2: (TS23, RNA in situ) PMID:21267068
- Gja1: (TS23, RNA in situ) PMID:14613311
- Crabp1: (TS22, RNA in situ) PMID:2556642
- Gsc: (TS23, RNA in situ) PMID:21267068
- Mir770: (TS23, RNA in situ) PMID:21267068
- Zfhx3: (TS23, RNA in situ) PMID:21267068
- Cdon: (TS23, RNA in situ) PMID:10974670
- Pcsk6: (TS23, RNA in situ) PMID:21267068
- Mir140: (TS23, RNA in situ) PMID:21267068
- Stc1 (stanniocalcin 1): (TS23, RNA in situ) PMID:21267068; (TS24, immunohistochemistry) PMID:11691643; 1 more
- Ddhd1: (TS23, RNA in situ) PMID:21267068
- Lrrtm3: (TS23, RNA in situ) PMID:21267068
- A2m: (TS23, RNA in situ) PMID:21267068
- Syt1: (TS23, RNA in situ) PMID:21267068
- Hand2: (TS23, RNA in situ) PMID:21267068
- Snai1: (TS24, RNA in situ) PMID:1295727
- 2310045N14Rik: (TS23, RNA in situ) PMID:21267068
- Hoxd11: (TS22, RNA in situ) PMID:2574828
- Nedd9: (TS23, RNA in situ) PMID:21267068
- Nrk: (TS23, RNA in situ) PMID:21267068
- Arid5b: (TS20, RNA in situ) PMID:11404092
- Pdgfc (platelet-derived growth factor, C polypeptide): (TS23, RNA in situ) PMID:21267068
- Tox3: (TS23, RNA in situ) PMID:21267068
- Atp6v1b1: (TS23, RNA in situ) PMID:21267068
- Robo1: (TS21, RNA in situ) PMID:11472852; (TS22, RNA in situ) PMID:11472852
- Tpm1: (TS23, RNA in situ) PMID:21267068
- Rarb: (TS20, RNA in situ) PMID:2556642
- Hoxd13: (TS20, RNA in situ) PMID:30787437; (TS20, RNA in situ) PMID:8106170; 2 more
- Gcgr: (TS23, RNA in situ) PMID:21267068
- Mrps18c: (TS23, RNA in situ) PMID:21267068
- Cxcl12 (C-X-C motif chemokine ligand 12): (TS23, RNA in situ) PMID:21267068
- Scx: (TS20, RNA in situ) PMID:15804569; (TS23, RNA in situ) PMID:21267068; 1 more
- Adamts15: (TS23, RNA in situ) PMID:21267068
- Frmd5: (TS23, RNA in situ) PMID:21267068
- Synpo2l: (TS23, RNA in situ) PMID:21267068
- Tgfbr2: (TS22, RNA in situ) PMID:8119124
- Ndnf: (TS23, RNA in situ) PMID:21267068
- Ca3 (carbonic anhydrase 3): (TS23, RNA in situ) PMID:21267068

Further genes annotated to more specific terms (118):
9530018H14Rik Adam12 Adamts5 Aldh1a2 Appl2 Asb4 Atosa Bmp2 Bmp4 Bmp5 Bmp6 Bmp7 Bmpr1b Ccn1 Chrd Chrdl1 Cngb1 Cnmd Col1a1 Col2a1 Col8a1 Col9a2 Col9a3 Cyp26b1 Dach1
Dcx Dhrs3 Dipk2a Dlx5 Egfl6 Egr1 Elk3 Eomes Esr1 Ets2 Extl1 Fbln1 Fbln2 Fmod Foxc1 Foxp4 Fstl5 Galnt9 Gdf5 Gli1 Gli2 Gpc1 Hoxa5 Hoxd9 Id1
Id2 Id3 Igf1r Igf2 Igfbp2 Igfbp5 Ihh Il16 Irx1 Irx2 Irx3 Irx5 Irx6 Itga11 Lhx9 Lrrtm1 Lsamp Lurap1l Man1a Meis2 Met Mical3 Mmp8 Msx2 Myb
Negr1 Nell2 Nfatc1 Ntm Ofcc1 Pabir2 Papss2 Pax1 Pde8b Pdk1 Pitx1 Podn Ppargc1a Prdm16 Rab28 Rara Rarg Rgcc Rhpn1 Ror2 Rspo1 Sema6a Sgk1 Slit2 Slit3
Smad1 Smad5 Sostdc1 Sox11 Stambpl1 Stra6 Thsd7a Tmem119 Tnc Tns2 Tsc22d1 Utrn Vcan Vps26b Wnt11 Zeb1 Zfp521 Zic5

Structure: foot mesenchyme
Identifier: EMAPA:17488
Parent terms: is a hindlimb mesenchyme; part of foot
Child terms with annotated genes: future tarsus (14); foot pre-cartilage condensation (35); foot cartilage condensation (28); hindlimb digit mesenchyme (121); hindlimb interdigital region mesenchyme (46); metatarsus mesenchyme (6); foot joint primordium (1)
